microRNA set: Budesonide
Species: Mus musculus
Database: miEAA, SM2miR mature

microRNAs (41):
mmu-let-7a-5p, mmu-miR-100-5p, mmu-miR-106b-5p, mmu-miR-125a-5p, mmu-miR-125b-5p, mmu-miR-133a-3p, mmu-miR-142a-3p, mmu-miR-153-3p, mmu-miR-200b-3p, mmu-miR-26a-5p, mmu-miR-27a-3p, mmu-miR-292a-5p, mmu-miR-297a-5p, mmu-miR-297b-5p, mmu-miR-300-3p, mmu-miR-31-5p, mmu-miR-320-3p, mmu-miR-322-5p, mmu-miR-323-3p, mmu-miR-331-3p, mmu-miR-338-3p, mmu-miR-376b-3p, mmu-miR-382-5p, mmu-miR-463-3p, mmu-miR-466a-3p,
mmu-miR-466b-3p, mmu-miR-466f, mmu-miR-467a-5p, mmu-miR-467d-5p, mmu-miR-467e-5p, mmu-miR-483-5p, mmu-miR-539-5p, mmu-miR-551b-3p, mmu-miR-687, mmu-miR-697, mmu-miR-709, mmu-miR-710, mmu-miR-742-3p, mmu-miR-763, mmu-miR-874-3p, mmu-miR-883a-5p
